NCIH2444
Homo sapiens, Harmonizome dataset CCLE Cell Line Gene CNV Profiles

disease: non-small cell lung cancer (Cell Line Ontology, CLO_0008076)

Set type: cell line
Association: gene-cell line associations by copy number variation of gene across cell lines
Measurement: copy number variation by microarray

High copy number (143):
MACROD2-AS1 SAMD3 PTPRO CST4 HLA-DRB5 SSTR4 THBD CD93 LOC284788 LINC00656 LINC00261 FOXA2 FOCAD MACROD2 HLA-DRB1 CSTL1 CST13P CST9L GZF1 NAPB CST8 CST9 NXT1 CST11 CST3
HIP1 HLA-DRB6 BAG4 AIG1 CST2 CST1 LSM1 UPK3B PNLIPRP2 PNLIPRP1 PNLIP PNLIPRP3 SPMIP5 NHLRC2 PLEKHS1 DCLRE1A MIR4483 CASP7 HABP2 NRAP STAR ASH2L CCDC172 GFRA1 TRUB1
ADRB1 FHIP2A AFAP1L2 TCF7L2 EIF4EBP1 HSPA12A LINC03042 PLPP5 LETM2 NSD3 VTI1A MIR2110 TDRD1 VWA2 CCDC186 DDHD2 FGGY GOT1L1 ABLIM1 ADRB3 HLA-A ATRNL1 TAS2R30 NCOR1P1 TAS2R42
MIR663A MIR663AHG HCG4B NANP FAM30A FAM182B ABHD12 ZNF337 IMMP2L NINL ADAM6 CSTF2T GPBP1 LINC00869 LINC00226 H2BC18 NDST1 CD74 HLA-H MBL2 TCOF1 RPS14 FGFR1 GINS1 CDX1
SLC6A7 ARSI CAMK2A STK32A IL17B GRPEL2 PCYOX1L LOC100134868 PDGFRB CSF1R HMGXB3 SLC26A2 TIGD6 ARHGEF37 PPP2R2B-IT1 AFAP1L1 FAM182A KIF4B CARMN MIR145 MIR143 DKK1 PRKG1-AS1 CSNK1A1 PPARGC1B
THAP1 ABLIM3 SFRP1 LARP1 CNOT8 MRPL22 GEMIN5 MIR4469 GINS4 GOLGA7 RNF170 POU4F3 GPR151 FAXDC2 UBE2V2 PPP2R2B GPAT4 HOOK3

Low copy number (431):
BIRC6, CNGB1, SLFN11, MRPL13, PTBP3, DCDC2, KRTAP2-2, KRTAP2-3, GPR137C, ZCCHC7, MAN1B1-DT, ENTPD2, FUT7, LINC02908, NPDC1, SAPCD2, MAN1B1, ABCA2, UAP1L1, RGCC, KRTAP2-4, LRFN5, DEFB131A, MAP2K2, KSR2,
EVC, INPP4B, OTOAP1, CHCHD3, CACTIN, TBXA2R, CACTIN-AS1, GIPC3, DOHH, MIR637, DAPK3, MFSD12, HMG20B, TEKTIP1, PIP5K1C, TJP3, MRPL54, MATK, RAX2, APBA3, NMRK2, S1PR4, GNA15, NCLN, TLE6,
SMIM24, CELF5, OXCT1, MIR1227, PLEKHJ1, AMH, MIR4321, TIMM13, LMNB2, SPPL2B, LSM7, JSRP1, OAZ1, LINGO3, PEAK3, PIAS1, DACH2, FZR1, ZFR2, ATCAY, CASP1, AXDND1, TLE5, ZNF555, ZNF556,
ZNF554, ZNF57, ZNF77, ZBTB7A, DIRAS1, SGTA, SLC39A3, GADD45B, CASP5, RMST, TENM3, OSBPL3, SF3A2, TMPRSS9, SNORD37, EEF2, THOP1, CFHR3, PIAS4, IZUMO4, TRIM16, EFNA2, FAM174C, GAMT, DAZAP1,
RPS15, ADAMTSL5, PCSK4, REEP6, C19orf25, MBD3, MEX3D, APC2, UBE2Q2P16, NXN, MOB3A, GOLGA6L4, AP3D1, CNN2, DHRS4L2, ADAT3, SCAMP4, ARHGAP45, ABCA7, ATP5F1D, MIDN, CIRBP-AS1, DOT1L, NDUFS7, MKNK2,
CSNK1G2-AS1, BTBD2, PLK5, UQCR11, R3HDM4, TMEM259, GRIN3B, WDR18, MISP, MIR4745, PALM, AZU1, PTBP1, PLPPR3, MIR3187, LRRC37A, MUM1, ANKRD36B, NOS2, POLR2E, FOXN1, PIGS, SPAG5, ALDOC, RSKR,
SPAG5-AS1, UNC119, SLC13A2, CIRBP, PPY2P, LYRM9, PYY2, CSNK1G2, FAT2, HCN2, POLRMT, RNF126, FGF22, BSG, LGALS9, STK32B, CFD, ELANE, PRTN3, MED16, KCNMA1, TLE2, ABHD17A, KLF16, NFIC,
GPX4, CBARP, TRAF4, SNORD42A, TLCD1, NEK8, SNORD4B, SEBOX, VTN, SLC46A1, VMA12, MIR4723, SARM1, TNFAIP1, TMEM97, IFT20, KRT18P55, NLK, RPL23AP7, POLDIP2, NETO1, GZMM, CDC34, TPGS1, CIMAP1D,
SRPX, MADCAM1, KISS1R, GNA11, MGAT4C, BLTP2, SDF2, RPL23A, SNORD42B, PROCA1, SNORD4A, RAB34, SUPT6H, ERAL1, MIR4732, MIR451A, MIR451B, MIR144, LOC100288123, REXO1, MIR1909, PRSS57, C2CD4C, ARID3A, TCF3,
PHF12, FLOT2, DHRS13, FSTL3, LOC440300, GOLGA2P7, LINC00273, FAM222B, MYO18A, PIPOX, CRYBA1, ARL17B, TP53I13, ABHD15, GIT1, CORO6, TEAD1, PLPP2, NPIPB3, LOC100190986, SMG1P3, DUSP14, C17orf78, QRFPR, SEZ6,
ANKRD13B, DDX52, HNF1B, PIR, SLC7A5P2, SPMAP2, LHX1, WNK1, ONECUT3, MIR3184, MIR423, NSRP1, SLC6A4, BLMH, GOSR1, CES1P1, NUFIP2, SYNRG, PIR-FIGF, TBC1D29P, MIR2909, TMEM132D, TMIGD1, CPD, MIR4523,
MIER2, AATF, SH3GL1P2, EFCAB5, PEX12, SLFN14, SNORD7, TMEM98, SLFN12L, KSR1, CCL16, CCL23, CCL15, CCL18, CCL3, STK11, ATP8B3, NADK, CRLF3, OBI1-AS1, GGNBP2, DHRS11, MRM1, PIGW, ZNHIT3,
MIR632, C17orf75, CCL11, CCL2, CCL8, RAD51D, NLE1, FNDC8, SLC35G3, UNC45B, HEATR9, LYZL6, CCL5, AP2B1, CCL14, CCL15-CCL14, SBNO2, ARGFXP2, RHOT1, APOBEC3B, MTUS2, LRRC37BP1, PSMD11, CDK5R1, ZNF207,
CCL7, TAF15, AA06, RASL10B, MMP28, PGBDF, GAS2L2, RAD51L3-RFFL, CCT6B, LIG3, ZNF830, RFFL, TMEM132E-DT, SPACA3, RDM1, TAOK1, CCL4, MYO1D, SLFN5, TMEM132E, SSH2, SHC2, SLFN12, CCL13, CCL1,
RHBDL3, ACTN2, TPTE2P3, SH3GL1P1, LRRC37B, SUZ12, ALG1L2, FBXL19-AS1, MIR762, CTF1, BCL7C, MIR4519, FBXL19, STX1B, HSD3B7, ORAI3, SETD1A, STX4, TEFM, SLFN13, TARBP1, APOBEC3A_B, CLUHP3, ZNF668, ZNF646,
TADA2A, MIR4733, DPRXP4, ADAP2, ATAD5, UTP6, COPRS, AHSP, YBX3P1, ZNF843, COX6A2, PRSS53, VKORC1, PYDC1, LOC642423, RNF135, DCC, SLC35E2B, MMP23B, ARMC5, ITGAD, SLC5A2, TGFB1I1, ITGAX, BCKDK,
PYCARD, TRIM72, ZNF629, RUSF1, ITGAM, PRSS36, PRSS8, KAT8, FUS, MIR4725, MIR193A, MIR365B, FBRS, SNORA30, LOC730183, LOC100862671, SRCAP, SUZ12P1, MMP23A, OR52N1, OR52N5, ZNF267, KRABD5, OR4F4, ZNF764,
DCTPP1, ZNF771, RNF40, CFAP119, PHKG2, MIR4724
